GO term: protein K6-linked ubiquitination
Species: Sus scrofa
Database: Gene Ontology annotations
Description: A protein ubiquitination process in which a polymer of ubiquitin, formed by linkages between lysine residues at position 6 of the ubiquitin monomers, is added to a protein. K6-linked ubiquitination is involved in DNA repair.
Identifier: GO:0085020
Synonyms: protein K6-linked polyubiquitination
Parent terms: is a protein polyubiquitination
Aspect: biological process
Evidence codes: IEA electronic annotation

Genes annotated directly: involved in, IEA (12):
BARD1, BRCA1, RNF14, RNF25, RNF6, RNF8, TRIM21, UBE2D3, UBE2D4, UBE2S, UBE2T, WDR24
